Organism: Mus musculus
Source: Alliance of Genome Resources curated wild-type expression
Aspect: anatomical structure

Genes expressed here (17):
- Pax1 (paired box 1): (TS22, RNA in situ) PMID:7607069
- Arsj (arylsulfatase J): (TS22, RNA in situ) PMID:20503373
- Chrd (chordin): (TS23, RNA in situ) PMID:15371327
- Wnt9a (WNT family member 9A): (TS23, RNA in situ) PMID:15371327
- Gdf5 (growth differentiation factor 5): (TS23, RNA in situ) PMID:15371327; (TS22, RNA in situ) PMID:14613311; 4 more
- Osr2 (odd-skipped related 2): (TS21, RNA in situ) PMID:16554187
- Sulf2 (sulfatase 2): (TS22, RNA in situ) PMID:20503373
- Fgf18 (fibroblast growth factor 18): (TS23, RNA in situ) PMID:15371327
- Osr1 (odd-skipped related transcription factor 1): (TS21, RNA in situ) PMID:16554187
- Arsi (arylsulfatase i): (TS22, RNA in situ) PMID:20503373
- Sulf1 (sulfatase 1): (TS22, RNA in situ) PMID:18213582; (TS22, RNA in situ) PMID:20503373
- Cd44 (CD44 antigen): (TS23, RNA in situ) PMID:15371327
- Col2a1 (collagen, type II, alpha 1): (TS23, immunohistochemistry) PMID:15371327
- Gdf6 (growth differentiation factor 6): (TS21, RNA in situ) PMID:12606286
- Enpp2 (ectonucleotide pyrophosphatase/phosphodiesterase 2): (TS23, RNA in situ) PMID:15371327
- Dcx (doublecortin): (TS21, knock-in reporter) PMID:21162077
- Trps1 (transcriptional repressor GATA binding 1): (TS22, RNA in situ) PMID:14516672; (TS21, RNA in situ) PMID:18054290

Structure: elbow joint primordium
Identifier: EMAPA:17710
Parent terms: is a forelimb joint primordium; part of elbow mesenchyme
